Organism: Homo sapiens
Source: Probes & Drugs

Targets (4):
- RARA (retinoic acid receptor alpha): biochemical pActivity 6.36
- RARB (retinoic acid receptor beta): biochemical pActivity 8.15
- RARG (retinoic acid receptor gamma): biochemical pActivity 8.0
- RXRA (retinoid X receptor alpha): biochemical pActivity 5.0

Compound: PH-CBR-2016-001-HVAC-09346-0
